GO term: calprotectin complex
Species: Homo sapiens
Database: Gene Ontology annotations
Description: A protein complex composed of S100A8 and S100A9 and capable of limiting Mn(2+) and Zn(2+) availability at sites of infection. Also binds Ca(2+). Expressed and released by neutrophils and epithelial cells, it exhibits broad-spectrum antimicrobial activity attributed to its metal-binding properties. Endogenous ligand of toll-like receptor 4 (TLR4) and of the receptor for advanced glycation end products (RAGE) initiating signal transduction through NF-kappa-B pathways.
Identifier: GO:1990660
Parent terms: is a protein-containing complex
Aspect: cellular component
Evidence codes: IPI physical interaction

Genes annotated directly (2):
- S100A8 (S100 calcium binding protein A8): part of, IPI PMID:25597447
- S100A9 (S100 calcium binding protein A9): part of, IPI PMID:25597447
